regulation of keratinocyte apoptotic process (GO:1902172)
Mus musculus, miEAA, GO Annotations indirect mature

microRNAs (5):
mmu-miR-30e-5p, mmu-miR-29a-3p, mmu-miR-338-3p, mmu-miR-5107-5p, mmu-miR-150-5p
